# HP_SALIVARY_GLAND_NEOPLASM

Organism: Homo sapiens
Source: MSigDB 2026.2.Hs, Human Phenotype Ontology

Salivary gland neoplasm. A tumor (abnormal growth of tissue) of a salivary gland. [https://orcid.org/0000-0002-0736-9199]

Members (13):
AKT1, EPCAM, FLCN, KRAS, MLH1, MSH2, MSH6, PIK3CA, PLAG1, PMS1, PMS2, PRDM10, TGFBR2

Exact source: HP:0100684
